PMC5758399 F2
Homo sapiens, Enrichr library PFOCR Pathways 2023

Study: PMC5758399
Set type: genes read from a pathway figure of a published paper
Resource: https://pfocr.wikipathways.org/

Genes (15):
APLF CCL12 CCL2 CCL5 FOS GSK3B JUN LIG3 MMP3 PARG PARP1 PNKP RNF146 SSB TLE1
